microRNA set: GNE
Species: Homo sapiens
Database: miEAA, miRTarBase mature

microRNAs (52):
- hsa-miR-335-5p
- hsa-miR-3929
- hsa-miR-574-5p
- hsa-miR-764
- hsa-miR-1307-3p
- hsa-miR-3934-5p
- hsa-miR-4454
- hsa-miR-411-5p
- hsa-miR-34b-3p
- hsa-miR-6741-3p
- hsa-miR-4649-3p
- hsa-miR-21-5p
- hsa-miR-4638-5p
- hsa-miR-1303
- hsa-miR-6893-5p
- hsa-miR-483-5p
- hsa-miR-4695-3p
- hsa-miR-940
- hsa-miR-4478
- hsa-miR-5693
- hsa-miR-4768-3p
- hsa-miR-3622b-5p
- hsa-miR-4722-5p
- hsa-miR-186-3p
- hsa-miR-3614-5p
- hsa-miR-6832-5p
- hsa-miR-125a-3p
- hsa-miR-7158-3p
- hsa-miR-5698
- hsa-miR-4716-5p
- hsa-miR-6884-5p
- hsa-miR-485-5p
- hsa-miR-7160-5p
- hsa-miR-6745
- hsa-miR-1234-3p
- hsa-miR-363-5p
- hsa-miR-6867-5p
- hsa-miR-203b-3p
- hsa-miR-150-5p
- hsa-miR-6812-3p
- hsa-miR-193b-5p
- hsa-miR-6880-5p
- hsa-miR-888-5p
- hsa-miR-215-3p
- hsa-miR-6764-5p
- hsa-miR-197-3p
- hsa-miR-4698
- hsa-miR-7107-5p
- hsa-miR-1915-3p
- hsa-miR-6808-5p
- hsa-miR-5690
- hsa-miR-6500-3p
